Organism: Mus musculus
Source: Enrichr library Allen Brain Atlas
Set type: genes expressed above or below the brain average in a brain structure
Resource: http://www.brain-map.org/

Up-regulated or higher (301):
4833439L19Rik, Abcc12, Abcc5, Abcd1, Acrv1, Acvr1b, Adamts9, Adrb1, Afap1l1, Afg1l, Akap6, Akap7, Alas2, Aldh3b1, Ankrd1, Apbb3, Arfgef1, Armcx3, Arrdc5, Art1, Atg4a, Atrx, Atxn7l3b, Bak1, Bicra,
Bnip3, Bpi, Btnl2, Bub1b, C10ORF2, C15ORF40, C17ORF70, C17ORF89, C19ORF68, C1d, C1ORF106, C1ORF185, C1qtnf6, C2ORF47, Calcrl, Cask, Ccl1, Ccnyl1, Cd300c, Cd300lb, Cdh10, Cdyl2, Cenpb, Cep68, Ces5a,
Cetn2, Cggbp1, Chic2, Chit1, Chmp6, Chsy3, Ciao2a, Clec7a, Clnk, Cnga1, Cox15, Cpa5, Csn3, Ctbs, Cwh43, Cyba, Ahrr, CYP2C9, Cytip, Dclre1c, Deup1, Dhdds, Dmbx1, Dnmbp, Dolpp1,
Dpep2, Dpp4, Dusp22, Dusp23, Dusp3, Dut, Dynlt4, Dyrk1a, E4f1, Ecd, Efna4, Egr4, Entpd8, Eomes, Ephb6, Erich1, Fbln2, Fbxl2, Ferd3l, Fgf23, Fhod3, Fli1, FLJ22184, Fndc7, Foxa3,
Frat1, Ftmt, Fxyd5, Fzd10, Gabrr1, Galnt5, Gata1, Gdf5, Gfra2, Ghdc, Ghrl, Gipc1, Gng5, Gngt1, Gngt2, Golga4, Gpr3, Grm3, Guf1, Hacd2, Helt, Hgs, Hivep1, Hmcn1, Hnf4g,
Hs3st2, Htr2a, Il1b, Il1rn, Itga11, Kash5, Kat2a, Kctd11, Klhl31, Klhl36, Klk9, Krt71, Krtap15-1, Laptm5, Lipt1, Llph, LOC100505478, Lratd2, Lrrc19, Lrrc30, Ltbr, LTO1, Ly9, Magohb, Mbip,
Mdh1b, Med11, Melk, Mettl27, Mixl1, Atr, Mst1, Mtr, Muc15, Myl4, Myo1g, Myocd, Naa25, Nanos1, Ncapg2, Neil2, Neurog2, Nfkb2, Nhlrc3, Nlrp9b, Noxa1, Nphp1, Nr5a1, Or10a2, Or10v1,
Or56a3, OR7C1, Or8d4, Otx1, Oxsm, Pacc1, Pak5, Pate2, Pcdhb5, Pdlim5, Pdlim7, Pdss2, Pemt, Phf12, Pik3r1, Pik3r5, Pirt, Pla2g4c, Plac8, Pnrc1, Pof1b, Pon3, Pot1a, Pou2f2, Ppara,
Ppp1r35, Pramel13, Prdm1, Prom1, Prr15l, Prss27, Psen1, Psmb6, Ptf1a, Ptgs1, Rab33a, Rab44, Rac2, Ralbp1, Rapgef1, Rapgef6, Rbm18, Rbm19, Rbpms, Reg4, Rexo1, Rhag, Rint1, Rnf151, Rpl7l1,
Rps6ka4, S1pr3, Sarnp, Sart1, Sel1l, Sele, Selp, Setdb2, She, Sirt4, Sit1, Slc13a5, Slc22a14, Slc35f2, Slc5a8, Slpi, Smpd1, Smyd3, Snapc5, Sox17, Spaca3, Sra1, Srms, Stx11, Susd5,
Tada3, TAS2R10, Tas2r131, Tatdn3, Tbc1d23, Tbrg1, Tdrd5, Terb1, Tfec, Tgm6, Tlr2, Tmed9, Tmem14a, Tmem40, Tmem52, Tmem54, Tmem63c, Tmprss15, Tnfrsf8, Tnnc1, Tpd52, Traf4, Trim21, Trip13, Trpm1,
Trpv2, Ttc29, Ube2e1, Ube2u, Ubxn6, Ulk3, Upf3b, Ushbp1, Usp12, Vax1, Vgll2, Vmp1, Vsig2, Vwa2, Wdr4, Wnt10a, Wnt2, Yipf1, Zbtb39, Zfp503, Zfp74, Zfp770, Zfyve21, ZNF43, ZNF595,
ZNF648

Down-regulated or lower (300):
Pnck, Dnai7, Nop53, Ces4a, Krt27, Ndufs8, Fnta, Ttyh2, Ciao1, Padi6, Slc17a6, Slc29a1, Tbc1d12, Nek1, Lat, Slc43a1, Them4, Nrbp1, Hcrtr1, F9, Dip2c, As3mt, Nr1h3, Jpt2, Aspm,
Cbfb, Vrk2, Fbxl13, Cxcl13, Itgb1bp1, Nuak2, Gna13, Ldlr, C9ORF117, Pou2f1, Adamts13, Atg10, Auh, Mpp4, Taf13, Bpifc, Blmh, Spn, Tspan6, Stard10, Rpp40, Lmbr1l, Slc25a34, Gabrq, Fgf13,
Steap2, Taar5, Copb2, Cysltr1, C4ORF33, Grid2ip, Ltc4s, Cubn, Pou2af3, Plekhg2, Carmil3, Efemp2, Fam110a, Dmc1, Ret, Susd3, Camsap1, Rcan3, Lamtor2, Ccdc54, Atf3, Tnfrsf13c, Dnpep, Ppfibp2, Crebzf,
Alkbh3, Btd, Rcl1, Ece2, Rchy1, Tmem106c, Vpreb3, Arhgef40, Apcs, Suv39h2, Htr2c, Npbwr1, Bik, Msx1, Hpn, Tns2, Cyp26b1, Rec8, Mrap2, Lgals2, Gpc3, Ets1, Folr2, Tube1, Lrig1,
Alx1, Anln, Dync2h1, Ccdc158, Dlk1, Yars1, Agmat, Rprd2, Igsf10, Efhd1, Cgnl1, Vash2, Nodal, Tshz2, Stk32a, Pla2g7, Pepd, TAS2R1, Znhit6, Mki67, Or1n2, Ghr, Vwa1, Mlana, Kank4,
Lfng, Gjb6, Maob, Mtmr10, Rsu1, Idh2, Ddx55, Trim28, Ift46, Qprt, Dennd1b, Cep70, Gemin5, Cyp26a1, Pigp, Grb10, Zswim1, Spink8, LGALS9B, Myadml2, Sdsl, Nr2e3, Prss42, Shh, Slc6a9,
Col4a5, Mavs, C17ORF53, Castor1, Mgp, Atp13a4, Ecel1, C16ORF52, Adpgk, Wfikkn1, Sparc, Zfhx3, Exd1, Fzd8, Nat8, Tppp3, Prkra, St8sia4, Pou2af1, Or5a1, Prodh2, Tonsl, Lysmd3, Amigo2, Cdc7,
Or4m1, Rbpms2, Tespa1, Armc9, Mitd1, Letmd1, Lamb2, Ppox, Prom2, Magee2, F3, Efcab9, Clic6, Tm2d3, Peg10, LOC100130301, Higd1a, Ca9, Prss58, Tat, Exoc4, Suox, Noxo1, Gltp, Riok1,
Zfp512, Rpusd4, Stx18, Phf20, Hsd17b2, Wnt16, Fbln1, Kcnj16, Fshb, Yipf2, Zfp879, Casq1, Cdh23, Lmx1b, Orc3, Sdc4, Chlsn, Ccne2, Cox16, Amdhd2, Impg1, Pla2g4a, Vat1l, C4ORF50, Dpm3,
Aktip, Snx22, Prox1, Entrep1, Taar2, Rhod, Plcb3, Pou5f1, Lax1, Cachd1, Tmbim4, Tacr3, ACSM2A, Gast, Mmp8, KIAA0391, Dao, Ripply2, Cib3, Slc4a2, Irag1, Dennd2c, Isoc1, Spast, Foxo4,
Bpifb2, Sft2d2, Txlng, TAS2R60, Zfp846, Ampd2, Cideb, Slc11a2, Ccdc146, Slc29a4, Ly75, Zfp423, Plg, Wwp2, Ell3, Dram1, Adamts2, Esyt1, Wnt2b, Sncg, Glo1, Dnajb7, Ephx3, Coq7, Rassf6,
Prpf40b, Ehd2, Tysnd1, A2m, Spint2, Atp5mc1, Gpr108, Hnf4a, Sspo, Scarb1, Creb3l1, Slc27a2, Cstb, Dcxr, Adcy7, Taok2, Serping1, Zfp521, Dtna, P2ry14, Tmem117, Pde6c, Morc1, Ccdc137, Dlec1

Gene set: Orbital area, lateral part
